Organism: Homo sapiens
Source: Harmonizome dataset DepMap CRISPR Gene Dependency
Set type: cell line
Association: gene-cell line associations by sensitivity of cell line to gene knockdown
Measurement: relative cell proliferation

Genes (1377):
MSTN, AKAP7, GPR137B, MSRA, ANKRD30B, NUDT7, ZNF397, STAP2, ZC2HC1A, TMEM154, PCDH20, DDX53, CDCP1, TMEM9B, EFCAB9, KRTAP22-1, MKX, OTOR, LATS1, KRTAP1-5, FAM24A, ATP9A, BBOF1, PPFIA2, ALX1,
TBC1D32, MAPK12, NIBAN3, NOG, CEP76, WDR90, SLK, ULK2, TRIM35, KANSL1L, TMX3, TRIM67, RBM43, TTBK2, LAMC2, SHC4, PPP2CB, PDE1C, PXYLP1, TAS2R4, CAPSL, FUNDC1, ACADSB, PAK5, HOXD10,
CCDC50, PRX, PDHA2, GALC, EVC, LIMCH1, PTGES, SCN9A, SOX6, GPR101, MSANTD2, CARD16, HOXD8, JRKL, LAMA4, USP53, MTMR12, ASTN1, PON2, ZNF670, RAB4A, CALML5, UBN2, FBXO44, NYAP2,
EDIL3, ADRA1D, SHOX2, PTF1A, ERICH6, KAT2B, CLMB, GGH, SLC5A10, KLHL13, RNF17, C10orf90, GRM7, ZNF174, TMEM39A, CCSAP, RNF32, TMEM192, USP25, ZNF106, TMEM121B, ACTN2, DAPK2, PCDH10, PAK3,
JAKMIP2, OSBPL6, FAIM, HOXC11, SYCE3, NRN1, SLC6A2, PLN, MANBA, PSORS1C1, DEFB113, DNAJC1, KIF16B, RHBDD1, SERPINB4, UNC80, TIGD4, CC2D2B, P3H2, KBTBD6, PROK2, A2M, DNM3, ZNF280A, C1orf50,
BICD1, ZP4, NPW, MYLK, FHIP1B, ABR, CALHM5, VPS13C, KCNC1, SAXO1, SLC2A12, CYP26A1, ANGPT1, HELB, SIX4, FLT1, DUSP3, CBLN2, MRTFA, PCDHGA8, DBT, PHETA2, MEIOB, SERPINB10, PDE6B,
TMEM143, POU6F2, NDEL1, MTFP1, TMEM38B, TTC33, C11orf71, SPMIP2, L3MBTL1, PAPPA, MLLT11, GLUD1, PANK3, ADAMTS18, CNIH1, STMN4, CARD6, NME5, ZZEF1, SLC22A23, PHKG2, UST, PRKG2, SEC22A, RGS9,
KIR3DL3, DDAH1, EPS8L1, TAGLN, NOCT, IL18, KIF6, STK35, RAP2A, SLC25A13, CABCOCO1, DNAJC25, ABCG1, HEY2, MAP3K6, CPT1B, FEZ2, CARD11, GRPEL2, SFT2D1, CD109, TSNAX, DTNBP1, ZDHHC15, ACOT8,
LIX1, LRRC1, UHRF2, LGALS14, TAP1, HGD, MYO1F, EDNRB, ZNF133, SSH1, ASZ1, FGF13, CCDC30, HBZ, CPT2, CTSV, CDKN3, NEK7, IRX3, KIAA0232, CDX4, CRTAM, ZNF135, EPM2AIP1, TKFC,
SORD, HIBADH, SLC12A8, MAG, EPM2A, ADD3, ZNF671, DUSP16, CCDC33, OR1C1, RAD21L1, NOS3, FCN1, TRIM49B, ALDOB, CERK, FPGT, LGALSL, GNAO1, LRP1B, CXCR3, ARV1, TRDMT1, AGRN, DLX5,
C1orf105, CTSB, H1-3, TCIM, SAMD12, MMP7, ZGRF1, KRTAP1-1, TAS2R10, HPGDS, KIF21B, NMRAL1, RANBP17, CFAP77, CYLC2, BACE2, SATB1, SLC35F2, NHLRC3, INHBA, DENND2C, ADRB2, FBXO25, RAB5A, KLHL28,
GIMAP8, RIN2, ISX, DYNC2LI1, CPLANE1, NHLRC1, DTHD1, SLC35G1, GTSF1, RAD51AP2, HLA-G, OVCA2, OR10AG1, H3C12, NUDT1, NSUN6, CEBPD, SULT6B1, STOM, CRB1, DPYS, ANGPT2, REX1BD, CFHR2, B3GALT2,
KCNK3, DYNC2H1, SEC24A, ENOSF1, GFOD1, ITGA9, SETD7, PRMT9, LAIR2, OLIG3, ANGEL1, C16orf95, RASA2, SGPP2, CBLN1, PMS1, ACVR2A, KCTD4, HACE1, KIAA1328, BLOC1S2, CCPG1, PTRHD1, MOK, PGBD4,
SPA17, TRPC6, VAT1L, TMEM218, ZMYM4, CARHSP1, TDRD5, FZD1, FGR, P2RY13, NPTXR, ZNF613, NELL2, MST1R, PCDHB15, TBX4, FEZF1, IGF2BP2, SCML2, CBLL2, MAK, AGPAT4, LTN1, CDKL2, LGALS8,
SOCS6, GNG10, FAM228A, SSNA1, ATP5MK, NT5C2, FFAR2, ADGRB3, PTGFR, DUOXA2, DUSP19, DLX3, OLFM3, ZNF518B, TMEM254, RLN1, CPB2, BCKDHB, TMEM186, NR1H3, ZNF449, CFAP157, FCER2, EMX2, NPY,
ATP2C2, ANKRD13C, LAP3, CARD8, ZNF181, AIMP2, VPS26B, SPATA6L, ELMOD1, COL9A3, CAST, CSPP1, APOBEC3D, PABIR2, CLN3, TNFRSF17, UBE2E3, SELENOM, MICA, FRMD7, NTF3, FGFBP3, CNDP2, MYEOV, THRB,
CASP1, SLC7A7, RASGRF1, PJA2, ASCL5, MYO1D, ACOT6, FAM221A, MESP2, POGLUT3, ZC3H14, ANKRD34B, UBFD1, PDXDC1, FAR1, TNRC6A, LRRIQ1, ST7, MPLKIP, SNRPN, TSHB, ZNF471, ZNF625, ERCC6L2, GBP4,
LMBRD1, SIGLEC7, AS3MT, CSGALNACT1, ELFN1, BLTP3A, HLA-A, BCO1, PTGR3, ABHD13, HTRA1, HEATR9, TMEM185B, CDO1, CDK20, RYR2, KDM7A, KBTBD2, GUF1, NF2, ZAR1L, MIER3, FAXC, PCDHGC3, WDR13,
TMEM260, CDH19, PHKB, FRG1, TSPAN12, ARX, CMTM6, PIWIL2, CRYZ, SEMA3A, ADAMTSL5, SH2D3A, NSMF, IRX5, SUB1, BORCS5, STRIP2, DKK3, FCGRT, GALNTL6, ADRA2A, SLC35A4, HOXA5, MTERF2, CEACAM6,
TRIB2, AMFR, TRIM60, ZKSCAN1, HOXD4, HOOK2, EEF1AKMT4, MYCBPAP, PPP1CC, OR10A7, ZIC5, STOX1, TOM1L1, C8orf48, CRX, RALGAPA2, STARD3NL, HOXD11, HACD3, SLC35F1, OSBPL1A, ARHGAP21, LMOD1, ACKR4, LANCL3,
NEIL3, MSRB3, MPC2, UBXN6, ITM2B, CCN3, IFI44L, IGFBP3, ECHDC2, GZMK, CHRAC1, TRIM8, APOOL, APIP, APOBEC3C, TTL, IGF1, SLC20A2, JKAMP, AKIP1, CPNE5, C1orf52, STXBP5, PSD3, ADAM15,
CEACAM21, ASB17, IFNW1, AFF3, LTAP1, GAP43, OR13H1, DCTPP1, ZNF93, LPGAT1, ZNF708, PCDHA12, MYH11, CHIC2, ELOVL1, CD3G, ADAD2, ATOH8, TSN, RMDN2, SLC25A29, STK3, SLC9A9, TMT1B, SPIN3,
CRISP1, ZNF695, TMOD2, FOXP2, DUS4L, HOXC10, SLC24A5, APP, RABEP1, SPATA7, NIPAL2, CHPF2, SERINC2, PARPBP, ADCK2, RAB11FIP4, TNFSF9, CC2D2A, SEMA3F, PCDHAC1, CTNNAL1, RTBDN, MYH13, ALKBH7, RGS5,
CDKN2D, LHX4, GNG3, LRRIQ3, GADD45G, TGFB1, PDE6D, OCEL1, H4C3, TENT5D, RGS2, GPC6, FABP7, TMEM14C, TMEM50A, DYRK4, SLC30A1, LONRF3, CFAP96, PTK6, SH3D19, ANKDD1B, FBXO24, MBD4, SIGLEC6,
METTL24, NCS1, NUDT14, MMEL1, TMEM220, COPS9, PIWIL4, AP3S1, SLC22A2, OCLN, ATP6V1E2, NFKBIA, LIPM, SPATA33, FAM234A, NTAN1, CXCL14, TUBA1A, CLDN19, CCDC142, BTBD9, RGS18, HLA-DPA1, GNPDA2, CITED2,
TTC12, DBX2, ADGRE2, MBLAC1, KIF1A, TOMM40L, HSD11B1, DENND1A, KMO, CDH17, CUBN, SEC16B, EPPIN, FBXO15, FFAR4, PARD6G, RTKN2, RTN4, PLEKHA6, GMPR, AXDND1, PDE3A, ZNF845, DOCK6, OGN,
HOXB8, RAB23, CRYBA4, MEIOC, NUDT12, PTBP3, KALRN, PHLPP2, ZC3H12C, DUSP1, ZDHHC21, SLF2, ZFAND3, TCF7L1, AGAP3, MYL6B, NCR3LG1, BDKRB2, BFAR, CENPF, PTPRM, TPH2, CCDC71L, C5orf15, SSUH2,
TSPAN33, TMEM63C, CLUL1, CXorf58, STEAP2, CA5B, KIAA1549, HSPH1, MAPK3, PROX1, MOB2, GRIN3A, TRAK1, HES3, GRTP1, SLC47A2, SLC9D1, ZBED11, ZNF419, CFAP97, NRXN3, CR2, ZNF599, IL12RB2, APOH,
LEMD3, C18orf54, DLEC1, RALY, TP53INP2, FUT4, RANGRF, USP45, FGG, VIPR2, PHTF1, ZCCHC4, AGMO, OR8A1, SLC19A2, ZNF785, ZNF793, CCDC171, PPP2R5B, RALYL, RGS3, ZNF425, CRACR2B, DRC11, RIN3,
MT1X, ZNF71, DNAH7, MBLAC2, PRKCD, FBXL16, SOAT1, CDON, SIRT7, FAM47C, SPINK5, SOCS7, ZNF587, CFAP91, CLK1, CYB561, E2F2, CFAP221, KLHL9, ST8SIA1, GH2, LPXN, SERPINB7, TMT1A, MORC4,
TRIM27, LAYN, GSPT2, EFEMP1, EIF4EBP2, TTC13, ZC2HC1C, IFT43, C2CD3, NUAK2, LIPI, ATP1B4, NANOS2, TRPC4, GNG2, HNRNPH2, PDE4C, DEFA5, ZNF780B, ZNF329, EHD1, RANBP3L, ADAMTS4, SLC25A41, PCDHAC2,
SPINK1, FAM114A1, OTUD6A, MARVELD3, SCARF1, MCEE, PELI1, BLOC1S6, VSTM5, SMIM15, GLRB, SEMA6D, ZDBF2, KCNV1, COLGALT1, CRP, ATCAY, WIF1, PRKCB, DYNLT2, ZNF764, GPATCH8, HDAC4, COXFA4L2, GOLGB1,
GBX2, IGSF10, CUL9, REST, OGFOD1, ELOA, CRYAA, NBPF3, MTNR1B, MPZL1, KDELR1, PGLYRP1, HOXB5, BTBD7, ZNF528, PTCD2, DLG2, TFDP2, PRKCZ, GIGYF1, KIF26B, S100A4, CATSPER3, C10orf62, NAGPA,
MYADML2, ARL6IP5, ELF4, GRIN1, CRABP2, TRIM21, EMILIN2, LHX6, TNNI3K, C8orf33, AP4S1, BPNT1, FGF14, SLC35B3, ZNF551, ZMAT1, FGB, FAM78B, PODNL1, PCMT1, GNAI1, LYPD4, DCAF8, SYT1, PALS2,
NAIF1, POLQ, DNAJC5B, NPBWR1, GPR87, CCDC146, RAP2B, DCLK1, KANK3, PRPSAP2, MRFAP1L1, FMC1, MKKS, TMCO4, ZNF585A, ARHGAP5, KRT38, PHLDA3, HERPUD2, C11orf65, NRP1, SLC5A1, TCEAL1, CYTL1, GDA,
ZFHX4, EFNA2, CAV1, HESX1, FAM219B, UNC5B, RBM20, PSPC1, FBXO21, SCN8A, ARPC5, AMER2, TRPA1, ZBTB42, CD38, GPBP1, ARHGAP32, LAMB3, ARGFX, AQP6, MAPK15, MTHFS, LNPEP, DSC3, PTPRT,
PLA2G2E, OR52A5, ATP8A2, TANK, SLC39A12, MAMSTR, KCNT2, CIB2, CDS1, CEP135, NAA60, NUB1, MAP1LC3C, ZNF248, MAGEC2, PNMT, PRKCA, EIF4A2, SLC10A3, TSPAN14, H3C4, AP3S2, CD200R1, CIMIP2A, PPM1G,
ZDHHC18, RFX5, NCR1, ARRDC5, CTXN1, GPR137C, EVA1B, LRIG3, NRCAM, TACC2, ST8SIA2, PRRG4, TCERG1L, PPP1R12B, TNFSF15, NUDT16L1, ARHGAP27, IZUMO4, RHBDF1, OFD1, IRAK3, LSMEM1, TEF, CLDN25, STYK1,
SMIM13, KDR, NME3, TRIM58, DOK6, IMPA1, SYNGR1, BCHE, CNKSR2, SMAGP, AGBL5, SAMD15, SLC16A13, REL, ADCYAP1R1, NANOS1, NCOA1, ZFR2, NR3C1, SLFN12L, GPX8, CHIC1, CACNG8, RHCG, BRWD1,
CELA1, KCNK18, CCL8, AHSG, OR4C3, NDFIP2, FAM180A, FGL1, NPM3, NKX2-4, RNF222, MAB21L4, HOXB6, HSPA4L, RNF39, CIMIP6, APOBEC3B, CALN1, TRIM9, CHAC2, APOBR, KRTAP23-1, CAMKMT, PGK2, SYDE2,
CKS2, SLC23A2, CFAP300, NSUN3, CHID1, MSL2, NHSL3, SH3YL1, FUNDC2, BCL9L, BEAN1, YWHAH, TYW3, ALPK2, NECTIN3, EFHC1, MEX3A, ZNF564, SETX, SULT1A1, DSCAM, ICAM5, RITA1, TMLHE, LYPD6B,
MAP2K6, PKP1, AGTR1, UFSP1, TMEM240, LHX9, CCL5, KLHL27, DPH6, PCNX2, SERPINB13, CHD9, HSD17B11, ADM2, PANX3, BOK, CPZ, SALL4, DEFB129, CLSTN1, CLEC4F, GLYATL3, JOSD1, PLCZ1, SPOPL,
ECE1, MED25, HS3ST3B1, AEBP1, PCGF6, ADSS1, SEMA3D, SPICE1, S100A12, BTBD10, LARP1, MARCKS, RCAN3, ANKK1, SULT2B1, FBXO47, CDC42BPA, SRL, GPATCH2, MGP, AK3, ROBO1, ATXN7L1, RAB6B, SELENOW,
SERPINE2, CACNB3, EEF1AKMT3, PPP6R2, NBEA, BNIP3, KCNAB1, HTR1D, INKA1, CLK2, TMEM187, TULP4, SLC25A39, ZNF579, PLEKHJ1, ZIM3, FYB1, FLI1, C21orf91, RHPN2, KIAA1586, FRK, IBSP, ZYG11A, CPNE3,
MYBPC2, FEM1B, BMP5, CAV2, NXNL2, BLID, KIF1B, DUSP22, GNG5, SAMD9L, GSTA2, TENM3, PPM1M, FCGR2A, SIK1, VMO1, EML6, LEPROT, ZNF624, PCSK2, SERPINB3, ANO5, KPNA6, DEFB118, JSRP1,
CPLX4, CADM2, ARHGEF5, RRAGB, TREX2, MNS1, ZDHHC3, PDE7B, COG6, NAT16, NISCH, ZNF763, COL18A1, UTF1, EYA3, PIGY, NFKBIE, ZNF286A, PIRT, PON1, UTS2B, H1-2, TM9SF2, CMTM3, MYH3,
C20orf173, ZC2HC1B, DNAJC10, ELFN2, FLYWCH1, PTGER4, GLMP, GGACT, SPIRE1, SGK1, H3C1, CPLANE2, TMEM200C, IL1RAP, RHOBTB2, WDTC1, UPP2, TMPRSS4, KIF13A, TXLNA, THOP1, TMPRSS5, TRPC1, TARM1, MAML2,
OR51M1, ARHGEF10, CHRNE, SPEF1, ABCA9, TPP2, PDZRN4, ZNF230, KRTAP3-2, GPR179, MAST3, DCT, ZNF580, SOWAHD, ZPBP2, STIM2, C1orf74, ATP23, IRX4, NAP1L1, ZDHHC2, PREP, ZDHHC14, TEKT2, CHN2,
NTSR2, UBE4B, SNX2, TMED6, ABCA13, PPIF, CLEC3A, RBBP9, CACYBP, VSTM2A, URGCP, EIF3L, KCNG3, PCDHGB4, PARN, KMT5B, B4GALT3, POPDC1, H2AC8, EPC2, GSTM3, GGTLC1, ALKBH5, PRKAA2, KIF22,
FILIP1L, TDO2, HOXC8, MINAR2, TUSC3, RAX2, MOAP1, IFT46, METTL15, P2RY12, PRODH2, SLC1A3, UGGT2, DMRTA1, MPND, WNT2, GOLGA6B, RBM34, GPR88, FUZ, INPP5B, ADAM18, FREM1, RP1, SMPD1,
H2BC18, SLC16A11, TAS2R30, GNG4, GPATCH3, RAX, MTURN, LIG4, PHKA2, RPS6KA3, DNAH2, NXT2, BRD3, TDRD3, MUC17, SLC17A1, NFKBIZ, GNL1, IL20, CPEB2, NRIP2, CALHM6, POLL, C1orf56, GSDMB,
SIX1, ZG16B, SLC25A52, CBX6, SRSF4, ACTN1, KCTD20, CD6, HSDL1, B3GALNT1, CHKB, RRAD, SNX9, LST1, MDFIC, CLDN5, ASIC4, ALK, SLC22A1, CHTOP, LRRC30, IGFBPL1, ZNF214, FER1L6, IFFO1,
GCNA, CNTLN, HMGA2, LRRTM1, CD9, GABPB2, GLT8D1, PNRC2, RPE65, GLRX3, CAVIN1, DDX19A, SSH2, KCNE3, GON7, TBX3, SNTB2, SMIM10, CILK1, C20orf144, PDPN, CPNE6, TWIST1, CCR2, PROCR,
OPHN1, ZNF549, EPC1, ZBTB21, ADD2, CHRD, SULT1C4, AP4E1, CALHM3, CATSPERD, VSIG2, FAM20B, RALGPS1, FOXF2, RCOR2, SLC71A1, FOXN2, MSC, PEX6, FANCF, HDIP1, NEGR1, OR5A2, ALPG, GYPA,
ITGA4, TSPAN16, ENOX1, COX7B2, RDM1, ZNF563, HNRNPLL, FOXO3, FOXO4, CCDC106, KDM4E, LIPK, MMP26, CAP2, PSKH1, PPL, FBXL12, CEACAM1, GDAP1, GPR39, CALCB, MTNR1A, IL17RD, GP5, FAM229A,
FASTKD3, VOPP1

Gene list: TC138
Ewing Sarcoma cell line (Cancer Dependency Map)
Link: https://depmap.org/portal/cell_line/ACH-001430
